NMNAT2
Homo sapiens, Harmonizome dataset Pathway Commons Protein-Protein Interactions

nicotinamide nucleotide adenylyltransferase 2. This gene product belongs to the nicotinamide mononucleotide adenylyltransferase (NMNAT) enzyme family, members of which catalyze an essential step in NAD (NADP) biosynthetic pathway. Unlike the other human family member, which is localized to the nucleus, and is ubiquitously expressed; this enzyme is cytoplasmic, and is predominantly expressed in the brain. Two transcript variants encoding different isoforms have been found for this gene. [provided by RefSeq, Jul 2008] (NCBI Entrez Gene Database, 23057)

Link: http://www.ncbi.nlm.nih.gov/gene/23057
Set type: interacting protein
Association: protein-protein associations from low-throughput or high-throughput protein-protein interaction data
Measurement: association by data aggregation

Genes (2):
- APP (amyloid beta precursor protein)
- RPS27A (ribosomal protein S27a)
